Myotis thysanodes: curated Gene Ontology annotations
Source: UniProt-GOA
Evidence codes: ISS sequence or structural similarity

mitochondrial inner membrane (cellular component, GO:0005743)
- MT-CYB (Cytochrome b): located in, ISS
